Set: sexual reproduction
Species: Danio rerio
Database: FishEnrichr library Phenotype GeneRIF Predicted zscore
Set type: genes predicted for the term from their co-expression with genes already linked to it

Genes (54):
adarb1a, adcyap1b, aicda, avpr1ab, celf2, cnr1, cxcr2, cyp21a2, dnaaf11, emx3, fgf1a, fgf23, fgf5, galr2b, gbp4, gcgrb, ghsra, hcrt, hsp70.3, hsp90aa1.2, ifng1r, isl1a, kcnip3b, kidins220b, kiss2,
lef1, msi2b, mul2, ndr2, neurog3, npas4a, npas4l, nr5a1a, nsmfb, olfm1b, opn4xb, pax3b, pcdh15a, plxna2, pth1a, pth1b, pth4, reep6, rxfp1, scube1, sim1a, six3a, sox17, stmn4, tafazzin,
tbx16l, tnni1a, zic1, zic2a
